AMY2B (Homo sapiens): relations recorded in curated interaction databases

AMY2B interacts with AMY1A (BioGRID) [PMID 33961781]; AMY1B (BioGRID) [PMID 33961781]; AMY1C (BioGRID) [PMID 33961781]; AMY2A (BioGRID) [PMID 33961781]; APEX1 (BioGRID) [PMID 28986522]; DUSP4 (IntAct/BioGRID) [PMID 31980649]; FOS (IntAct) [PMID 20195357]; LATS1 (BioGRID) [PMID 35941108]; PRKN (BioGRID) [PMID 24244333]; UBQLN2 (BioGRID) [PMID 30442662]; ZBTB18 (IntAct/BioGRID) [PMID 36414381]; ZNF843 (BioGRID) [PMID 33961781].